microRNA set: GO0031641 regulation of myelination
Species: Rattus norvegicus
Database: miEAA, miRWalk GO mature

microRNAs (2):
rno-miR-27b-3p, rno-miR-27a-3p
